spicule insertion
Caenorhabditis elegans, Gene Ontology annotations

Insertion of the male copulatory spicules into the hermaphrodite. Spicule insertion behavior initiates when the male cloaca contacts the vulva. During most mating encounters, the spicule tips will prod the vulva continuously until they partially penetrate, which then causes the protractors to contract completely so that the spicules extend through the vulva.

Identifier: GO:0034609
Parent terms: is a male mating behavior
Aspect: biological process
Evidence codes: IEA electronic annotation; IMP mutant phenotype

Genes annotated directly (5):
- cat-2 (Biopterin-dependent aromatic amino acid hydroxylase family profile domain-containing protein;Tyrosine 3-monooxygenase): involved in, IMP PMID:23166505
- dop-2 (Dopamine receptor 2): involved in, IMP PMID:23166505; IMP PMID:26156999
- dop-3 (Dopamine receptor 3): involved in, IMP PMID:23166505
- lev-11 (Levamisole resistant protein 11;Tropomyosin;Tropomyosin isoforms a/b/d/f;Tropomyosin isoforms c/e): involved in, IMP PMID:16399684; IEA
- unc-7 (Innexin;Innexin unc-7): involved in, IMP PMID:26156999
